Organism: Macaca mulatta
Source: Gene Ontology annotations
Aspect: biological process
Evidence codes: IEA electronic annotation

Genes annotated directly: involved in, IEA (4):
- ARSB (arylsulfatase B)
- CORO1C (coronin 1C)
- SASH1 (SAM and SH3 domain containing 1)
- SRC (SRC proto-oncogene, non-receptor tyrosine kinase)

Further genes annotated to more specific terms (42):
- MTOR (mechanistic target of rapamycin kinase)
- GLIPR2 (GLI pathogenesis related 2)
- VIL1 (villin 1)
- IL4 (interleukin 4)
- TGFB2 (transforming growth factor beta 2)
- CTSH (cathepsin H)
- PTPN23 (protein tyrosine phosphatase non-receptor type 23)
- RAB25 (RAB25, member RAS oncogene family)
- PFN1 (profilin 1)
- HIF1A (hypoxia inducible factor 1 subunit alpha)
- RAB11A (RAB11A, member RAS oncogene family)
- CLASP2 (cytoplasmic linker associated protein 2)
- PLCG1 (phospholipase C gamma 1)
- PRKCE (protein kinase C epsilon)
- DOCK5 (dedicator of cytokinesis 5)
- ENPP2 (ectonucleotide pyrophosphatase/phosphodiesterase 2)
- ADIPOR1 (adiponectin receptor 1)
- RREB1 (ras responsive element binding protein 1)
- CAPN7 (calpain 7)
- EPB41L4B (erythrocyte membrane protein band 4.1 like 4B)
- ARF6 (ADP ribosylation factor 6)
- RTN4 (reticulon 4)
- CLASP1 (cytoplasmic linker associated protein 1)
- FGF7 (fibroblast growth factor 7)
- PPM1F (protein phosphatase, Mg2+/Mn2+ dependent 1F)
- MMP9 (matrix metallopeptidase 9)
- PTPRR (protein tyrosine phosphatase receptor type R)
- HDAC6 (histone deacetylase 6)
- DUSP10 (dual specificity phosphatase 10)
- PTPRG (protein tyrosine phosphatase receptor type G)
- IFNG (interferon gamma)
- ADAM9 (ADAM metallopeptidase domain 9)
- MAPRE2 (microtubule associated protein RP/EB family member 2)
- PLCG2 (phospholipase C gamma 2)
- SOX9 (SRY-box transcription factor 9)
- DAB2IP (DAB2 interacting protein)
- HBEGF (heparin binding EGF like growth factor)
- BMPR2 (bone morphogenetic protein receptor type 2)
- MCC (MCC regulator of WNT signaling pathway)
- EVL (Enah/Vasp-like)
- FGF10 (fibroblast growth factor 10)
- OMA1 (OMA1 zinc metallopeptidase)

GO term: regulation of epithelial cell migration
Any process that modulates the frequency, rate or extent of epithelial cell migration.
Identifier: GO:0010632
Parent terms: is a regulation of cell migration; is a regulation of multicellular organismal process
Regulates: regulates epithelial cell migration
Child terms with annotated genes: negative regulation of epithelial cell migration (11); positive regulation of epithelial cell migration (33); regulation of keratinocyte migration (9)
